# actomyosin structure organization

Organism: Canis lupus familiaris
Source: Gene Ontology annotations
Aspect: biological process
Evidence codes: IBA biological aspect of ancestor; IEA electronic annotation

A process that is carried out at the cellular level which results in the assembly, arrangement of constituent parts, or disassembly of cytoskeletal structures containing both actin and myosin or paramyosin. The myosin may be organized into filaments.

Genes annotated directly (1):
- EPB41L5 (erythrocyte membrane protein band 4.1 like 5): involved in, IEA; IBA

Genes annotated directly: involved in, IEA (20):
- EPB41L1 (erythrocyte membrane protein band 4.1 like 1)
- A0A8I3PUS9
- MYH9 (myosin heavy chain 9)
- EPB41L4A (erythrocyte membrane protein band 4.1 like 4A)
- EPB41 (erythrocyte membrane protein band 4.1)
- EPB41L3 (erythrocyte membrane protein band 4.1 like 3)
- MYH10 (myosin heavy chain 10)
- MYO18B (myosin XVIIIB)
- ROCK2 (Rho associated coiled-coil containing protein kinase 2)
- CDC42BPA (CDC42 binding protein kinase alpha)
- MYO18A (myosin XVIIIA)
- CDC42BPB (CDC42 binding protein kinase beta)
- CNN3 (calponin 3)
- EPB41L2 (erythrocyte membrane protein band 4.1 like 2)
- FRMD3 (FERM domain containing 3)
- CNN2 (calponin 2)
- CNN1 (calponin 1)
- FRMD5 (FERM domain containing 5)
- PHACTR1 (phosphatase and actin regulator 1)
- LOC484191 (serine/threonine-protein kinase MRCK alpha-like)

Genes annotated directly: involved in, IBA; IEA (7):
- ALKBH4 (alkB homolog 4, lysine demethylase)
- CDC42BPG (CDC42 binding protein kinase gamma)
- DMPK (DM1 protein kinase)
- EPB41L4B (erythrocyte membrane protein band 4.1 like 4B)
- MYH11 (myosin heavy chain 11)
- MYH14 (myosin heavy chain 14)
- ROCK1 (Rho associated coiled-coil containing protein kinase 1)

Further genes annotated to more specific terms (65):
- A0A8I3ML75
- A0A8I3N4J8
- A0A8I3PEZ2
- A0A8I3PVT0
- A0A8I3Q9G4
- ACTA1 (actin alpha 1, skeletal muscle)
- ACTN2 (actinin alpha 2)
- ANLN (anillin, actin binding protein)
- CASQ2 (calsequestrin 2)
- CFLAR (CASP8 and FADD like apoptosis regulator)
- CSRP1 (cysteine and glycine rich protein 1)
- CSRP2 (cysteine and glycine rich protein 2)
- CSRP3 (cysteine and glycine rich protein 3)
- FAM171A1 (family with sequence similarity 171 member A1)
- FHDC1 (FH2 domain containing 1)
- FHOD3 (formin homology 2 domain containing 3)
- FLII (FLII actin remodeling protein)
- IGSF22 (immunoglobulin superfamily member 22)
- IQGAP1 (IQ motif containing GTPase activating protein 1)
- IQGAP2 (IQ motif containing GTPase activating protein 2)
- IQGAP3 (IQ motif containing GTPase activating protein 3)
- ITGB5 (integrin subunit beta 5)
- KCTD13 (potassium channel tetramerization domain containing 13)
- KLHL41 (kelch like family member 41)
- LMOD1 (leiomodin 1)
- LMOD2 (leiomodin 2)
- LMOD3 (leiomodin 3)
- LUZP1 (leucine zipper protein 1)
- MYBPC1 (myosin binding protein C1)
- MYBPC2 (myosin binding protein C2)
- MYBPC3 (myosin binding protein C3)
- MYBPH (myosin binding protein H)
- MYBPHL (myosin binding protein H like)
- MYH7 (myosin heavy chain 7)
- MYL12B (myosin light chain 12B)
- MYLK3 (myosin light chain kinase 3)
- MYOM1 (myomesin 1)
- MYOM2 (myomesin 2)
- MYOM3 (myomesin 3)
- MYOZ2 (myozenin 2)
- MYOZ3 (myozenin 3)
- MYPN (myopalladin)
- NEB (nebulin)
- NEBL (nebulette)
- NEURL2 (neuralized E3 ubiquitin protein ligase 2)
- NRAP (nebulin related anchoring protein)
- PDGFRA (platelet derived growth factor receptor alpha)
- PDGFRB (platelet derived growth factor receptor beta)
- PGM5 (phosphoglucomutase 5)
- PLEC (plectin)
- PROX1 (prospero homeobox 1)
- RACGAP1 (Rac GTPase activating protein 1)
- RHOA (ras homolog family member A)
- RTKN (rhotekin)
- SIX4 (SIX homeobox 4)
- TCAP (titin-cap)
- TMOD1 (tropomodulin 1)
- TMOD3 (tropomodulin 3)
- TMOD4 (tropomodulin 4)
- TNNT1 (troponin T1, slow skeletal type)
- TNNT2 (troponin T2, cardiac type)
- TNNT3 (troponin T3, fast skeletal type)
- TTN (titin)
- WDR1 (WD repeat domain 1)
- ZYX (zyxin)

Identifier: GO:0031032
Synonyms: actomyosin organization; actomyosin structure organisation
Parent terms: is a actin cytoskeleton organization
Child terms with annotated genes: myofibril assembly (51); stress fiber assembly (9); actomyosin contractile ring organization (7); sarcomere organization (32); sarcomerogenesis (2)
